positive regulation of cell adhesion (GO:0045785)
Drosophila melanogaster, FlyEnrichr library GO Biological Process GeneRIF Predicted zscore

Set type: genes predicted for the term from their co-expression with genes already linked to it

Genes (55):
18w, bowl, Cad99C, Cap-H2, ci, Cirl, CtBP, DCP2, disp, Dlish, dlp, drl, ds, ec, ed, emc, en, Fas3, fj, fng, ft, fz2, Gli, heph, hh,
hid, ihog, Inx2, Inx3, klar, kug, mav, mth, N, nkd, Nrx-IV, ogre, PlexB, Psi, ptc, pzg, robo2, rols, sd, Ser, shg, sinu, Src42A, tara, Tollo,
trn, uif, vari, wg, Wnt5
